Phenotype: Superior oblique muscle weakness
Species: Homo sapiens
Database: Human Phenotype Ontology gene annotations
Description: Decreased strength of the superior oblique muscle.
Identifier: HP:0025592
Synonyms: Superior oblique palsy
Parent terms: is a Abnormal superior oblique muscle physiology

Genes with this phenotype in their diseases (1):
- ZFX (zinc finger protein X-linked): intellectual developmental disorder, X-linked, syndromic 37 (OMIM:301118, 1/18)
